Organism: Rattus norvegicus
Source: Rat Genome Database Pathway Ontology annotations
Evidence codes: ISO sequence orthology

Genes annotated directly: ISO from SMPDB (17):
Erp29 Hsp90b1 Ugt2b7 Pdia2 Ugt1a8 Ugt1a1 Cyp3a2 Pdia6 Hyou1 Dnajb11 Ppib Pdia4 Cyp2d4 Sdf2l1 Oprm1 Hspa5 Ugt1a2

Pathway: codeine and morphine pharmacokinetics pathway
The pathway of processing - absorption, distribution, metabolism or elimination - of codeine and morphine, a class of drug opiates used as pain relievers. Genetic variations can result in changes in the availability of the drug.
Identifier: PW:0001245
Parent terms: is a codeine and morphine drug pathway
